Disease: hereditary spastic paraplegia 47
Species: Rattus norvegicus
Database: Alliance of Genome Resources disease annotations
Description: A hereditary spastic paraplegia that has material basis in mutation in the AP4B1 gene on chromosome 1p13.
Identifier: DOID:0110799
Synonyms: AP4-RELATED INTELLECTUAL DISABILITY AND SPASTIC PARAPLEGIA; autosomal recessive spastic paraplegia 47; CPSQ5; spastic quadriplegic cerebral palsy 5; SPG47
Parent terms: is a autosomal recessive disease; is a spastic quadriplegic cerebral palsy; is a hereditary spastic paraplegia
Evidence codes: IEA electronic annotation

Associated genes (1):
- Ap4b1 (adaptor related protein complex 4 subunit beta 1): implicated via orthology, IEA based on AP4B1 (Hsa), ap4b1 (Dre)
